Set: Oral cleft
Species: Homo sapiens
Database: Enrichr library DisGeNET
Set type: genes associated with a disease
Resource: https://www.disgenet.org

Genes (32):
ABCB1 ACTB ARID2 BCOR BMP4 CALML3 COLEC10 COLEC11 COTL1 CRISPLD2 CSRP3 CYP1A1 EFNB1 GABRB3 GSTT1 HESX1 IKBKG JARID2 LHX3 LHX4 MASP1 MSX1 NAA10 PAX3 POU1F1
PROP1 PTCH1 TGFBR1 TGFBR2 TP63 WNT3 WNT4
